Organism: Homo sapiens
Source: DSigDB
Evidence: PubChem bioassay activity

Targets (20):
- ATAD5 (ATPase family AAA domain containing 5): Potency 0.058 uM
- GALR3 (galanin receptor 3): IC50 0.0123 uM; IC50 0.01541 uM; IC50 0.03865 uM
- IL1B (interleukin 1 beta)
- JAK2 (Janus kinase 2)
- KCNE1 (potassium voltage-gated channel subfamily E regulatory subunit 1)
- KCNJ1 (potassium inwardly rectifying channel subfamily J member 1)
- KCNK3 (potassium two pore domain channel subfamily K member 3)
- KCNQ1 (potassium voltage-gated channel subfamily Q member 1)
- MDM2 (MDM2 proto-oncogene)
- MDM4 (MDM4 regulator of p53)
- NFE2L2 (NFE2 like bZIP transcription factor 2): Potency 0.2311 uM; Potency 0.2909 uM; Potency 0.058 uM; Potency 0.092 uM
- NOD1 (nucleotide binding oligomerization domain containing 1)
- NPBWR1 (neuropeptides B and W receptor 1)
- NR2E3 (nuclear receptor subfamily 2 group E member 3)
- NR2F2 (nuclear receptor subfamily 2 group F member 2): IC50 0.51861 uM
- NR5A1 (nuclear receptor subfamily 5 group A member 1)
- NR5A2 (nuclear receptor subfamily 5 group A member 2)
- S1PR1 (sphingosine-1-phosphate receptor 1)
- S1PR3 (sphingosine-1-phosphate receptor 3)
- TDP1 (tyrosyl-DNA phosphodiesterase 1): Potency 0.1636 uM; Potency 0.2593 uM; Potency 0.0326 uM; Potency 0.1836 uM

Compound: Dihydrorotenone
